Gene list: KRTAP4-12
Species: Homo sapiens
Database: Harmonizome dataset Pathway Commons Protein-Protein Interactions
Description: keratin associated protein 4-12. This protein is a member of the keratin-associated protein (KAP) family. The KAP proteins form a matrix of keratin intermediate filaments which contribute to the structure of hair fibers. KAP family members appear to have unique, family-specific amino- and carboxyl-terminal regions and are subdivided into three multi-gene families according to amino acid composition: the high sulfur, the ultrahigh sulfur, and the high tyrosine/glycine KAPs. This protein is a member of the ultrahigh sulfur KAP family and the gene is localized to a cluster of KAPs at 17q12-q21. [provided by RefSeq, Jul 2008] (NCBI Entrez Gene Database, 83755)
Link: http://www.ncbi.nlm.nih.gov/gene/83755
Set type: interacting protein
Association: protein-protein associations from low-throughput or high-throughput protein-protein interaction data
Measurement: association by data aggregation

Genes (74):
ADAMTSL4 AQP1 ATG12 ATN1 BAHD1 BEX2 C10orf62 CATSPER1 CBX2 CCDC116 CCNK CDC42EP1 CHCHD3 CHIC2 CLDN2 CNNM3 CNTFR COL8A1 CRY1 DBF4B DLK2 EIF4E2 ELOA2 FAM107A FAM27E3
FAM76B FBXL18 FBXW5 GLRX3 GPRIN2 GRAP2 HHEX HOXA1 HOXB9 ILF3 KRTAP3-2 LINGO1 LNX1 MEOX2 MRPL4 NPDC1 NUDT18 OTX1 PDGFRB PFKL PHLDA1 PLSCR1 PLSCR4 PNKP PRR13
QPRT RERE RPS28 SLC25A10 SLC25A6 SMCP SPG7 SPRY2 TAP1 THAP10 THAP7 TOP3B ZBTB16 ZNF165 ZNF250 ZNF408 ZNF417 ZNF426 ZNF439 ZNF440 ZNF581 ZNF638 ZNF655 ZNF764
